Organism: Homo sapiens
Source: miEAA, NPInter precursor

microRNAs (1):
hsa-mir-137

microRNA set: RP11-51M18.1
